NCI-H661
Homo sapiens, Harmonizome dataset Sanger Dependency Map Cancer Cell Line Proteomics

Link: https://cellmodelpassports.sanger.ac.uk/passports/SIDM01122
Set type: cell line
Association: gene-cell line associations by differential expression of genes across cell lines
Measurement: protein expression by mass spectrometry

Higher abundance (98):
MYO7A, RALY, KHDRBS1, AKAP17A, NME3, MRPS11, MRPS35, ARMCX4, TMUB1, LOC105374084, MRPL23, AAAS, YME1L1, PTDSS2, MRPS5, PAAF1, PRCP, LOC105373349, NDUFB1, CDH10, YES1, MUC20, GPC4, CHCHD3, LOC105377427,
FAM177A1, XXYLT1, UQCRB, CCNYL1, FAM193B, HFE, SUZ12, SLC12A9, EPB41, ATAD3B, CRYBB1, MRPL50, ACO1, HSPA13, APOO, INA, BROX, TIMM50, DMAP1, HOXA10, MT-ATP8, TOMM20, COLGALT2, JCAD, NAGA,
ADPGK, SRC, RAB31, MICA, MICB, SLAIN2, TBC1D15, DLGAP5, RNF213, ARSA, NME4, LOC105374608, SMARCA1, COX20, COL11A1, ECH1, EMD, MRPS33, ITGAV, APOE, MRPS7, HAUS8, DAG1, POFUT1, ITSN1,
ARMCX2, UQCRC1, ZFR, TOR2A, MRPL13, CHD6, COL5A2, CS, NAA35, MRPS17, CHST14, ADGRL2, SARS2, SBF1, GADD45GIP1, CRTAP, SYAP1, UPF3B, UQCRFS1, MTND2P3, MMS19, MTR, MRPL11

Lower abundance (99):
ABCE1 ACTL6A ACTR2 ACTR3 ALDOC APC2 ARPC1B ARPC2 ARPC5L BAIAP2 BICD2 BRK1 CCDC22 CD47 CLDN12 CLINT1 CNOT3 CNRIP1 COMMD8 COPS3 CRKL CYFIP1 DDX20 DDX6 DNAJC13
DNAJC7 DNAJC8 EDC4 EDF1 EIF2B3 EIF3A EIF3J EIF3L EIF5A EPS15L1 ERAP1 FAF1 FLII FLJ31662 FRG1 G3BP2 GAPDH GCFC2 GDI2 GFPT1 GOLGA3 GOT2 HNRNPA1 HSPBP1 INPP5F
INTS4 IQGAP3 KPNA1 LZIC MAPK3 METAP1 METTL15 MTAP NELFCD NPEPPS NTPCR NUCKS1 OARD1 OSBP OXSR1 PATL1 PCBP3 PGM1 PHRF1 PIN4 POLE4 PPIL4 PPP1CB PRIM1 RAD23A
RAD23B RFFL RFTN1 RHEB RNASEH2C RNGTT RPS4Y1 SEC23IP SMARCD2 SNX1 SNX27 SPRY1 STRN TPM3 TPP2 TSEN34 TSG101 TSN UBAP2L UBE2L3 UBE2Z XRCC1 YBX3 ZNF598
